actin-mediated cell contraction (GO:0070252)
Drosophila melanogaster, FlyEnrichr library GO Biological Process 2018

Set type: genes annotated to a Gene Ontology biological process

Genes (18):
- alpha-Cat (alpha Catenin)
- crb (crumbs)
- cta (concertina)
- dia (diaphanous)
- dyl (dusky-like)
- fog (folded gastrulation)
- hop (hopscotch)
- m (miniature)
- mey (morpheyus)
- mthl1 (methuselah-like 1)
- neo (neyo)
- nyo (nyobe)
- Rho1 (Rho1)
- RhoGEF2 (Rho guanine nucleotide exchange factor 2)
- tyn (trynity)
- upd1 (unpaired 1)
- WASp (WASp)
- zye (zye)
